Organism: Canis lupus familiaris
Source: Gene Ontology annotations
Aspect: biological process
Evidence codes: IBA biological aspect of ancestor; IEA electronic annotation

Genes annotated directly (4):
- GFM1: involved in, IBA; IEA
- MRPL44 (mitochondrial ribosomal protein L44): involved in, IBA; IEA
- TSFM: involved in, IBA; IEA
- TUFM: involved in, IEA

Further genes annotated to more specific terms (3):
- MRPL58 (mitochondrial ribosomal protein L58)
- MTRES1 (mitochondrial transcription rescue factor 1)
- MTRFR (mitochondrial translation release factor in rescue)

GO term: mitochondrial translational elongation
The successive addition of amino acid residues to a nascent polypeptide chain during protein biosynthesis in a mitochondrion.
Identifier: GO:0070125
Synonyms: mitochondrial translation elongation
Parent terms: is a translational elongation; part of mitochondrial translation
Child terms with annotated genes: rescue of stalled mitochondrial ribosome (3)
